Organism: Homo sapiens
Source: Harmonizome dataset Tabula Sapiens Gene-Cell Associations
Set type: cell type
Association: gene-cell type associations by differential expression of gene across cell types
Measurement: gene expression by RNA-seq

Genes (100):
- GAN (gigaxonin)
- DST (dystonin)
- BICD2 (BICD cargo adaptor 2)
- SLC7A1 (solute carrier family 7 member 1)
- RGS12 (regulator of G protein signaling 12)
- EXPH5 (exophilin 5)
- EZH2 (enhancer of zeste 2 polycomb repressive complex 2 subunit)
- RAPGEFL1 (Rap guanine nucleotide exchange factor like 1)
- ZNF273 (zinc finger protein 273)
- WDR47 (WD repeat domain 47)
- CENPF (centromere protein F)
- BAIAP2 (BAR/IMD domain containing adaptor protein 2)
- DENND2C (DENN domain containing 2C)
- CELSR2 (cadherin EGF LAG seven-pass G-type receptor 2)
- KLF8 (KLF transcription factor 8)
- THSD4 (thrombospondin type 1 domain containing 4)
- SACK1D (scaffolding CK1 anchoring protein D)
- PRKX (protein kinase cAMP-dependent X-linked catalytic subunit)
- IFFO2 (intermediate filament family orphan 2)
- GOLGA6L9 (golgin A6 family like 9)
- MYO19 (myosin XIX)
- ITPKC (inositol-trisphosphate 3-kinase C)
- IPPK (inositol-pentakisphosphate 2-kinase)
- LRP8 (LDL receptor related protein 8)
- TOP2A (DNA topoisomerase II alpha)
- KIFC2 (kinesin family member C2)
- BARD1 (BRCA1 associated RING domain 1)
- LTB4R (leukotriene B4 receptor)
- CENPE (centromere protein E)
- KCTD1 (potassium channel tetramerization domain containing 1)
- KCNK6 (potassium two pore domain channel subfamily K member 6)
- MAPKBP1 (mitogen-activated protein kinase binding protein 1)
- STON2 (stonin 2)
- ASPM (assembly factor for spindle microtubules)
- SAPCD2 (suppressor APC domain containing 2)
- ACAP3 (ArfGAP with coiled-coil, ankyrin repeat and PH domains 3)
- SACK1F (scaffolding CK1 anchoring protein F)
- GPR157 (G protein-coupled receptor 157)
- HR (HR lysine demethylase and nuclear receptor corepressor)
- PER3 (period circadian regulator 3)
- FAM135A (family with sequence similarity 135 member A)
- SACK1G (scaffolding CK1 anchoring protein G)
- VMP1 (vacuole membrane protein 1)
- INCENP (inner centromere protein)
- SIM2 (SIM bHLH transcription factor 2)
- MNT (MAX network transcriptional repressor)
- STARD5 (StAR related lipid transfer domain containing 5)
- PI3 (peptidase inhibitor 3)
- DLX4 (distal-less homeobox 4)
- MAST4 (microtubule associated serine/threonine kinase family member 4)
- LYPD5 (LY6/PLAUR domain containing 5)
- CKAP2L (cytoskeleton associated protein 2L)
- ADRB2 (adrenoceptor beta 2)
- RUNX2 (RUNX family transcription factor 2)
- TPPP (tubulin polymerization promoting protein)
- TENM2 (teneurin transmembrane protein 2)
- SOWAHC (sosondowah ankyrin repeat domain family member C)
- NRARP (NOTCH regulated ankyrin repeat protein)
- AHNAK2 (AHNAK nucleoprotein 2)
- LRP4 (LDL receptor related protein 4)
- YOD1 (YOD1 deubiquitinase)
- EGFL8 (EGF like domain multiple 8)
- EFNB2 (ephrin B2)
- IGSF9 (immunoglobulin superfamily member 9)
- DLX3 (distal-less homeobox 3)
- WDFY2 (WD repeat and FYVE domain containing 2)
- CDHR1 (cadherin related family member 1)
- KLHL21 (kelch like family member 21)
- NUSAP1 (nucleolar and spindle associated protein 1)
- FBXW7 (F-box and WD repeat domain containing 7)
- PHLDB3 (pleckstrin homology like domain family B member 3)
- ZBTB11 (zinc finger and BTB domain containing 11)
- ALS2CL (ALS2 C-terminal like)
- ARHGEF4 (Rho guanine nucleotide exchange factor 4)
- CDC42BPG (CDC42 binding protein kinase gamma)
- NUF2 (NUF2 component of NDC80 kinetochore complex)
- HSPA2 (heat shock protein family A (Hsp70) member 2)
- KLF3 (KLF transcription factor 3)
- TPX2 (TPX2 microtubule nucleation factor)
- PCNT (pericentrin)
- MKI67 (marker of proliferation Ki-67)
- AACS (acetoacetyl-CoA synthetase)
- ATP10D (ATPase phospholipid transporting 10D (putative))
- POLR3G (RNA polymerase III subunit G)
- KIFC1 (kinesin family member C1)
- CAMSAP1 (calmodulin regulated spectrin associated protein 1)
- ABCC5 (ATP binding cassette subfamily C member 5)
- STIL (STIL centriolar assembly protein)
- ZBTB43 (zinc finger and BTB domain containing 43)
- PRC1 (protein regulator of cytokinesis 1)
- COL17A1 (collagen type XVII alpha 1 chain)
- HSPA4L (heat shock protein family A (Hsp70) member 4 like)
- WDR62 (WD repeat domain 62)
- ATP1B3 (ATPase Na+/K+ transporting subunit beta 3)
- AHNAK (AHNAK nucleoprotein)
- SLC22A23 (solute carrier family 22 member 23)
- PPARGC1B (PPARG coactivator 1 beta)
- KIF11 (kinesin family member 11)
- ZC3H12A (zinc finger CCCH-type containing 12A)
- ZBTB5 (zinc finger and BTB domain containing 5)

Gene set: Tongue-basal cell
basal cell from tongue associated with CL_0000646 (Tabula Sapiens)
